# regulation of collateral sprouting

Organism: Homo sapiens
Source: Harmonizome dataset GO Biological Process Annotations 2025
Set type: biological process
Association: gene-biological process associations from curated gene annotations
Measurement: association by literature curation

Any process that modulates the frequency, rate or extent of collateral sprouting. (Gene Ontology, GO_0048670)

Genes (8):
- BCL11A (BCL11 transcription factor A)
- BDNF (brain derived neurotrophic factor)
- DCC (DCC netrin 1 receptor)
- FGF13 (fibroblast growth factor 13)
- PTPRS (protein tyrosine phosphatase receptor type S)
- SEMA4D (semaphorin 4D)
- ULK1 (unc-51 like autophagy activating kinase 1)
- ULK2 (unc-51 like autophagy activating kinase 2)

Link: http://amigo.geneontology.org/amigo/term/GO:0048670
